Organism: Homo sapiens
Source: Alliance of Genome Resources disease annotations
Evidence codes: IAGP association of genotype and phenotype

Associated genes (1):
- PSAP (prosaposin): implicated, IAGP

Disease: atypical Gaucher's disease due to saposin C deficiency
A Gaucher's disease that has material basis in compound heterozygous mutation in the PSAP gene on chromosome 10q22.1.
Identifier: DOID:0110961
Synonyms: atypical Gaucher disease due to saposin C deficiency; GDSAPC
Parent terms: is a Gaucher's disease
